# small kidney

Organism: Mus musculus
Source: Mouse Genome Informatics, Mammalian Phenotype annotations of single-gene genotypes

reduced physical bulk one or both of the organs responsible for urine secretion

Genes whose perturbation gives this phenotype (304):
- Pramel12: Pramel12<em1(IMPC)Mbp>/Pramel12<em1(IMPC)Mbp>
- Fancd2: Fancd2<em1(IMPC)Hmgu>/Fancd2<+>
- Lox: Lox<em1(IMPC)Mbp>/Lox<+>
- Ncoa2: Ncoa2<em1(IMPC)Mbp>/Ncoa2<+>
- Bcar3: Bcar3<em1(IMPC)Mbp>/Bcar3<em1(IMPC)Mbp>
- Phkg1: Phkg1<tm1.1(KOMP)Vlcg>/Phkg1<tm1.1(KOMP)Vlcg>
- Naa10 (N(alpha)-acetyltransferase 10, NatA catalytic subunit): Naa10<em1(IMPC)Mbp>/Y
- Gng13: Gng13<tm1.1(KOMP)Vlcg>/Gng13<tm1.1(KOMP)Vlcg>
- Ppl: Ppl<tm1b(KOMP)Wtsi>/Ppl<tm1b(KOMP)Wtsi>
- Nol3: Nol3<em1(IMPC)Mbp>/Nol3<em1(IMPC)Mbp>
- Fgfr2 (fibroblast growth factor receptor 2): Fgfr2<tm2.3Dsn>/Fgfr2<+> PMID:11274405; Fgfr2<tm3Dsn>/Fgfr2<tm3Dsn> PMID:11180951; Fgfr2<m1Sgg>/Fgfr2<m1Sgg> PMID:20503384
- Lifr: Lifr<tm1Imx>/Lifr<tm1Imx> PMID:28334964
- Tgds: Tgds<em1(IMPC)Mbp>/Tgds<+>
- Cysltr1: Cysltr1<em1(IMPC)Mbp>/Cysltr1<em1(IMPC)Mbp>
- Ptgs2 (prostaglandin-endoperoxide synthase 2): Ptgs2<tm1Unc>/Ptgs2<tm1Unc> PMID:8521477; Ptgs2<tm1Unc>/Ptgs2<tm1Unc> PMID:12428686; Ptgs2<tm1Jed>/Ptgs2<tm1Jed> PMID:16732282; 1 more
- H13: H13<tm1b(KOMP)Wtsi>/H13<tm1b(KOMP)Wtsi>
- Pbx1: Pbx1<tm1Mlc>/Pbx1<tm1Mlc> PMID:12591246
- Setd5: Setd5<tm1a(EUCOMM)Wtsi>/Setd5<+>
- Nos3: Nos3<em1(IMPC)Mbp>/Nos3<em1(IMPC)Mbp>
- Il17a: Il17a<em1(IMPC)Mbp>/Il17a<em1(IMPC)Mbp>
- Sox14: Sox14<em1(IMPC)Ccpcz>/Sox14<+>; Sox14<em1(IMPC)Ccpcz>/Sox14<em1(IMPC)Ccpcz>
- Thop1: Thop1<em1(IMPC)Mbp>/Thop1<em1(IMPC)Mbp>
- Notch2: Notch2<tm1Grid>/Notch2<tm1Grid> PMID:11171333
- Cdca7l: Cdca7l<em1(IMPC)Mbp>/Cdca7l<em1(IMPC)Mbp>
- Dchs1 (dachsous cadherin related 1): Dchs1<tm1.2Irv>/Dchs1<tm1.2Irv> PMID:21303848
- Morc2a: Morc2a<em1(IMPC)Wtsi>/Morc2a<em1(IMPC)Wtsi>
- Extl3: Extl3<em1(IMPC)Mbp>/Extl3<+>
- C1qtnf1: C1qtnf1<em1(IMPC)Mbp>/C1qtnf1<em1(IMPC)Mbp>
- Mical2: Mical2<em1(IMPC)Tcp>/Mical2<em1(IMPC)Tcp>
- Grik3: Grik3<em1(IMPC)Mbp>/Grik3<em1(IMPC)Mbp>
- Mrgprb2: Mrgprb2<em1(IMPC)Tcp>/Mrgprb2<em1(IMPC)Tcp>
- Foxd1: Foxd1<tm1Lai>/Foxd1<tm1Lai> PMID:8666231
- Tceal1: Tceal1<em1(IMPC)Tcp>/Tceal1<em1(IMPC)Tcp>
- Adamts6: Adamts6<em1(IMPC)Mbp>/Adamts6<+>
- Abca7: Abca7<tm1Frm>/Abca7<tm1Frm> PMID:15550377
- Amtn: Amtn<em1(IMPC)Mbp>/Amtn<em1(IMPC)Mbp>
- Sulf2: Sulf2<Gt(OST311938)Lex>/Sulf2<Gt(OST311938)Lex> PMID:17593974
- Wbp11: Wbp11<em1Gcha>/Wbp11<+> PMID:33276377
- Tent5c: Tent5c<tm1b(KOMP)Wtsi>/Tent5c<tm1b(KOMP)Wtsi>
- Crim1: Crim1<Gt(KST264)Byg>/Crim1<Gt(KST264)Byg> PMID:17106887; Crim1<Gt(KST264)Byg>/Crim1<Gt(KST264)Byg> PMID:22488641
- Slc12a5: Slc12a5<em1(IMPC)Mbp>/Slc12a5<+>
- Pttg1: Pttg1<tm1b(EUCOMM)Wtsi>/Pttg1<tm1b(EUCOMM)Wtsi>
- Wdfy3: Wdfy3<em1(IMPC)Mbp>/Wdfy3<+>
- Tcf21: Tcf21<tm1Jrt>/Tcf21<tm1Jrt> PMID:10572052
- Esrp1: Esrp1<em1(IMPC)Mbp>/Esrp1<+>
- Col4a3: Col4a3<tm1Jhm>/Col4a3<tm1Jhm> PMID:8947561; Col4a3<tm1Dec>/Col4a3<tm1Dec> PMID:8956999
- Aff4 (AF4/FMR2 family, member 4): Aff4<em1(IMPC)Mbp>/Aff4<+>
- Gh: Gh<tm1.1(KOMP)Vlcg>/Gh<tm1.1(KOMP)Vlcg>
- Apcdd1 (adenomatosis polyposis coli down-regulated 1): Apcdd1<em1(IMPC)Mbp>/Apcdd1<em1(IMPC)Mbp>
- Eng: Eng<em1(IMPC)Mbp>/Eng<+>
- Chst2: Chst2<em1(IMPC)Mbp>/Chst2<em1(IMPC)Mbp>
- Psap: Psap<tm1Suz>/Psap<tm1Suz> PMID:8776585
- Wt1: Wt1<tm1Asc>/Wt1<+> PMID:11509181; Wt1<tm1Asc>/Wt1<tm1Asc> PMID:11509181; Wt1<tm2Asc>/Wt1<tm2Asc> PMID:11509181
- Chordc1: Chordc1<em1(IMPC)Mbp>/Chordc1<+>
- Hs3st5: Hs3st5<em1(IMPC)Mbp>/Hs3st5<em1(IMPC)Mbp>
- Clca2: Clca2<em1(IMPC)Mbp>/Clca2<em1(IMPC)Mbp>
- Gp2: Gp2<em1(IMPC)Mbp>/Gp2<em1(IMPC)Mbp>
- Pfkfb2: Pfkfb2<tm1.2Dap>/Pfkfb2<tm1.2Dap> PMID:32884050
- Kcnt2: Kcnt2<em1(IMPC)Mbp>/Kcnt2<em1(IMPC)Mbp>
- Lmx1b: Lmx1b<tm1Rjo>/Lmx1b<tm1Rjo> PMID:11956245
- S100a3: S100a3<em1(IMPC)Mbp>/S100a3<em1(IMPC)Mbp>
- Luc7l: Luc7l<em1(IMPC)Mbp>/Luc7l<em1(IMPC)Mbp>
- Tmem163: Tmem163<em1(IMPC)Mbp>/Tmem163<em1(IMPC)Mbp>
- Il17rc: Il17rc<em1(IMPC)Mbp>/Il17rc<em1(IMPC)Mbp>
- Grip1: Grip1<eb>/Grip1<eb>
- Adnp2: Adnp2<em3(IMPC)Tcp>/Adnp2<+>
- Uggt1: Uggt1<em1(IMPC)Mbp>/Uggt1<+>
- Odad2: Odad2<em1(IMPC)Mbp>/Odad2<em1(IMPC)Mbp>
- Casp2: Casp2<em1(IMPC)Mbp>/Casp2<em1(IMPC)Mbp>
- Stag1: Stag1<em1(IMPC)Mbp>/Stag1<+>
- Msi2: Msi2<em1(IMPC)Mbp>/Msi2<em1(IMPC)Mbp>
- Xdh: Xdh<tm1Fink>/Xdh<tm1Fink> PMID:15528468; Xdh<renf>/Xdh<renf> PMID:23024809
- Cox20: Cox20<em1(IMPC)Tcp>/Cox20<+>
- Hnf4g: Hnf4g<em1(IMPC)Mbp>/Hnf4g<em1(IMPC)Mbp>
- G2e3: G2e3<em1(IMPC)Tcp>/G2e3<em1(IMPC)Tcp>
- Abhd17c: Abhd17c<em1(IMPC)Mbp>/Abhd17c<em1(IMPC)Mbp>
- Fgf20: Fgf20<em1(IMPC)Ccpcz>/Fgf20<em1(IMPC)Ccpcz>
- Sstr2: Sstr2<em1(IMPC)Mbp>/Sstr2<em1(IMPC)Mbp>
- Gdf11 (growth differentiation factor 11): Gdf11<tm1Sjl>/Gdf11<tm1Sjl> PMID:12729564
- Del(7)Tyr<c-3H>: Del(7)Tyr<c-3H>/Del(7)Tyr<c-3H> PMID:4296364
- Kcnt1: Kcnt1<em1(IMPC)Mbp>/Kcnt1<em1(IMPC)Mbp>
- a: a<em1(IMPC)Mbp>/a<em1(IMPC)Mbp>
- Fgf10: Fgf10<tm1Ska>/Fgf10<tm1Ska> PMID:11062007
- Nell1: Nell1<em1(IMPC)Mbp>/Nell1<em1(IMPC)Mbp>
- Lmtk2: Lmtk2<em1(IMPC)Mbp>/Lmtk2<em1(IMPC)Mbp>
- Sall1: Sall1<tm1Mrau>/Sall1<+> PMID:12915476; Sall1<tm1Ryn>/Sall1<tm1Ryn> PMID:11688560; Sall1<tm2Ryn>/Sall1<tm2Ryn> PMID:11688560
- Ssr1: Ssr1<em1(IMPC)Mbp>/Ssr1<+>
- Ptp4a1: Ptp4a1<em2(IMPC)Tcp>/Ptp4a1<em2(IMPC)Tcp>
- Sra1: Sra1<tm1b(EUCOMM)Hmgu>/Sra1<tm1b(EUCOMM)Hmgu>
- Kif13a: Kif13a<em1(IMPC)Mbp>/Kif13a<em1(IMPC)Mbp>
- Adarb2 (adenosine deaminase, RNA-specific, B2): Adarb2<em1(IMPC)Tcp>/Adarb2<em1(IMPC)Tcp>
- AA986860: AA986860<em1(IMPC)Mbp>/AA986860<em1(IMPC)Mbp>
- Dync1li1: Dync1li1<em1(IMPC)Tcp>/Dync1li1<+>
- Stx11: Stx11<em1(IMPC)Mbp>/Stx11<em1(IMPC)Mbp>
- Pign: Pign<em1(IMPC)Mbp>/Pign<+>
- Id3: Id3<em1(IMPC)Mbp>/Id3<em1(IMPC)Mbp>
- Plxnc1: Plxnc1<em1(IMPC)Mbp>/Plxnc1<em1(IMPC)Mbp>
- Thbs2: Thbs2<em1(IMPC)Mbp>/Thbs2<em1(IMPC)Mbp>
- Kif26b: Kif26b<tm1.1Ryn>/Kif26b<tm1.1Ryn> PMID:20439720
- Nav2: Nav2<em1(IMPC)Tcp>/Nav2<em1(IMPC)Tcp>
- Galnt13: Galnt13<em1(IMPC)Mbp>/Galnt13<em1(IMPC)Mbp>
- Cartpt: Cartpt<em1(IMPC)Mbp>/Cartpt<em1(IMPC)Mbp>
- Kdm3a: Kdm3a<em1(IMPC)Mbp>/Kdm3a<em1(IMPC)Mbp>
- Actn4: Actn4<tm1Mrpk>/Actn4<tm1Mrpk> PMID:12782671
- Sphk1: Sphk1<em1(IMPC)Mbp>/Sphk1<em1(IMPC)Mbp>
- Plekhf2: Plekhf2<em1(IMPC)Wtsi>/Plekhf2<em1(IMPC)Wtsi>
- Brd2 (bromodomain containing 2): Brd2<em1(IMPC)Wtsi>/Brd2<em1(IMPC)Wtsi>
- Got2: Got2<em1(IMPC)Mbp>/Got2<+>
- Dpy19l1: Dpy19l1<em1(IMPC)Mbp>/Dpy19l1<em1(IMPC)Mbp>
- Iglon5: Iglon5<em1(IMPC)Mbp>/Iglon5<em1(IMPC)Mbp>
- Ccdc198: Ccdc198<em1Iad>/Ccdc198<em1Iad> PMID:37248239
- Wnt9b (WNT family member 9B): Wnt9b<tm1Amc>/Wnt9b<tm1.1Amc> PMID:16054034; Wnt9b<tm1Amc>/Wnt9b<tm1Amc> PMID:16054034
- Kynu: Kynu<em1Dunw>/Kynu<em1Dunw> PMID:28792876
- Odf2l: Odf2l<em1(IMPC)Mbp>/Odf2l<em1(IMPC)Mbp>
- Ncf1: Ncf1<em1(IMPC)Mbp>/Ncf1<em1(IMPC)Mbp>
- Bmp4: Bmp4<tm2Blh>/Bmp4<+> PMID:10749566
- Br: Br/Br<+>
- Tfap2b: Tfap2b<tm1Rbu>/Tfap2b<tm1Rbu> PMID:9271117
- Pof1b: Pof1b<em1(IMPC)Mbp>/Pof1b<em1(IMPC)Mbp>
- Col4a4: Col4a4<m1Btlr>/Col4a4<m1Btlr> PMID:21196518
- Thoc2: Thoc2<em1Gecz>/Y PMID:38331934
- Cacna2d2: Cacna2d2<em1(IMPC)Mbp>/Cacna2d2<+>
- Pebp1: Pebp1<em1(IMPC)Tcp>/Pebp1<em1(IMPC)Tcp>
- Bicc1: Bicc1<em1(IMPC)Mbp>/Bicc1<+>
- Sowaha: Sowaha<em1(IMPC)Mbp>/Sowaha<em1(IMPC)Mbp>
- Pcnt: Pcnt<em1(IMPC)Mbp>/Pcnt<+>
- Asic2: Asic2<em1(IMPC)Mbp>/Asic2<em1(IMPC)Mbp>
- Ror1: Ror1<em1(IMPC)Ccpcz>/Ror1<+>
- Chrnd (cholinergic receptor, nicotinic, delta polypeptide): Chrnd<em1(IMPC)Mbp>/Chrnd<+>
- Maf: Maf<em1(IMPC)Mbp>/Maf<+>
- Nt5e: Nt5e<em1(IMPC)Mbp>/Nt5e<em1(IMPC)Mbp>
- Npnt: Npnt<tm1.1Lfr>/Npnt<tm1.1Lfr> PMID:17537792
- Ppia: Ppia<em1(IMPC)Mbp>/Ppia<em1(IMPC)Mbp>
- Rac1 (Rac family small GTPase 1): Rac1<em1(IMPC)Mbp>/Rac1<+>
- Plxnb2: Plxnb2<tm1Matl>/Plxnb2<tm1Matl> PMID:21035938
- Pik3c2a: Pik3c2a<Gt(OST288105)Lex>/Pik3c2a<Gt(OST288105)Lex> PMID:20974805
- Or9g4: Or9g4<em1(IMPC)Mbp>/Or9g4<em1(IMPC)Mbp>
- Arhgap28 (Rho GTPase activating protein 28): Arhgap28<em1(IMPC)Mbp>/Arhgap28<em1(IMPC)Mbp>
- Ambn: Ambn<em1(IMPC)Mbp>/Ambn<em1(IMPC)Mbp>
- Hells: Hells<tm1Rarc>/Hells<tm1Rarc> PMID:15105378
- Mc3r: Mc3r<em1(IMPC)Mbp>/Mc3r<em1(IMPC)Mbp>
- Zfp950: Zfp950<Gt(ROSA)76Sor>/Zfp950<Gt(ROSA)76Sor> PMID:17143286
- Padi4: Padi4<em1(IMPC)Mbp>/Padi4<em1(IMPC)Mbp>
- Nog: Nog<em1(IMPC)Mbp>/Nog<+>
- Serping1: Serping1<em1(IMPC)Mbp>/Serping1<em1(IMPC)Mbp>
- Clcnkb: Clcnkb<tm1.1Doel>/Clcnkb<tm1.1Doel> PMID:27335120; Clcnkb<em1(IMPC)Mbp>/Clcnkb<em1(IMPC)Mbp>
- Dnmbp: Dnmbp<em1(IMPC)Mbp>/Dnmbp<em1(IMPC)Mbp>
- Sack1b: Fam83b<em1(IMPC)Mbp>/Fam83b<em1(IMPC)Mbp>
- Fkbp4: Fkbp4<em1(IMPC)Mbp>/Fkbp4<em1(IMPC)Mbp>
- Tmem145 (transmembrane protein 145): Tmem145<em1(IMPC)Mbp>/Tmem145<em1(IMPC)Mbp>
- Disc1: Disc1<em1(IMPC)Mbp>/Disc1<em1(IMPC)Mbp>
- Kpna2: Kpna2<em1(IMPC)Mbp>/Kpna2<+>
- Tiparp: Tiparp<Gt(ROSA)79Sor>/Tiparp<Gt(ROSA)79Sor> PMID:17143286
- Bex3: Bex3<em1(IMPC)Mbp>/Bex3<em1(IMPC)Mbp>
- Ism1: Ism1<em1(IMPC)Ccpcz>/Ism1<em1(IMPC)Ccpcz>
- Cand1: Cand1<em1(IMPC)Mbp>/Cand1<+>
- Mgp: Mgp<tm1Kry>/Mgp<tm1Kry> PMID:21765215
- Kiss1r: Kiss1r<tm1.1(KOMP)Vlcg>/Kiss1r<tm1.1(KOMP)Vlcg>
- Foxc2: Foxc2<tm1Blh>/Foxc2<tm1Blh> PMID:10704385; Foxc2<tm1Miu>/Foxc2<tm1Miu> PMID:16498405
- Babam1: Babam1<em1(IMPC)Ccpcz>/Babam1<em1(IMPC)Ccpcz>
- Tns2: Tns2<nph>/Tns2<nph> PMID:2523501
- Vegfa: Vegfa<tm1Pec>/Vegfa<tm1Pec> PMID:12039984
- Hpse2: Hpse2<Gt(OST411605)Lex>/Hpse2<Gt(OST411605)Lex> PMID:25510506
- Bcl2: Bcl2<tm1Dlo>/Bcl2<tm1Dlo> PMID:8170972; Bcl2<tm1Sjk>/Bcl2<tm1Sjk> PMID:7840250
- Parp4: Parp4<em1(IMPC)Mbp>/Parp4<em1(IMPC)Mbp>
- Pax2: Pax2<tm1Pgr>/Pax2<+> PMID:8575306; Pax2<tm2(Pax5)Mbu>/Pax2<tm2(Pax5)Mbu> PMID:10934015; Pax2<tm1Mbu>/Pax2<tm2(Pax5)Mbu> PMID:10934015; 3 more
- Fzd4: Fzd4<tm1Nat>/Fzd4<tm1Nat> PMID:21343368
- Fah: Fah<em1(IMPC)Mbp>/Fah<+>
- Eef1d: Eef1d<em1(IMPC)Mbp>/Eef1d<+>
- Wdr62: Wdr62<em1(IMPC)Tcp>/Wdr62<em1(IMPC)Tcp>
- Trpv5: Trpv5<Hcalc1>/Trpv5<+> PMID:23383183; Trpv5<Hcalc1>/Trpv5<Hcalc1> PMID:23383183
- Crb3: Crb3<tm1.2Lprs>/Crb3<tm1.2Lprs> PMID:26631503
- Baz2a: Baz2a<em1(IMPC)Tcp>/Baz2a<em1(IMPC)Tcp>
- Cacna1c: Cacna1c<em1(IMPC)Mbp>/Cacna1c<+>
- Taar3: Taar3<em1(IMPC)Mbp>/Taar3<em1(IMPC)Mbp>
- Hoxa4: Hoxa4<em1(IMPC)Mbp>/Hoxa4<em1(IMPC)Mbp>
- Gnpda1: Gnpda1<tm1b(KOMP)Mbp>/Gnpda1<+>
- Il9r: Il9r<em1(IMPC)Mbp>/Il9r<em1(IMPC)Mbp>
- Gm5544: Gm5544<tm1a(KOMP)Wtsi>/Gm5544<tm1a(KOMP)Wtsi>
- Tspan32: Tspan32<em1(IMPC)Mbp>/Tspan32<em1(IMPC)Mbp>
- Six1: Six1<tm1Rsd>/Six1<tm1Rsd> PMID:14628042; Six1<tm1Kwk>/Six1<tm1Kwk> PMID:14695375; Six1<em1(IMPC)Mbp>/Six1<+>
- Ebf2: Ebf2<em1(IMPC)Mbp>/Ebf2<+>
- Tle4: Tle4<em1(IMPC)Mbp>/Tle4<em1(IMPC)Mbp>
- Gnptab (N-acetylglucosamine-1-phosphate transferase, alpha and beta subunits): Gnptab<em1(IMPC)Mbp>/Gnptab<+>
- Cx3cr1: Cx3cr1<em1(IMPC)Mbp>/Cx3cr1<em1(IMPC)Mbp>
- Trappc1: Trappc1<em1(IMPC)Mbp>/Trappc1<+>
- Dusp8: Dusp8<em1(IMPC)Mbp>/Dusp8<em1(IMPC)Mbp>
- Colec12: Colec12<em1(IMPC)Mbp>/Colec12<em1(IMPC)Mbp>
- Itga8: Itga8<tm1Lfr>/Itga8<tm1Lfr> PMID:9054500
- Ghr (growth hormone receptor): Ghr<tm1Arge>/Ghr<tm1Arge> PMID:11133160; Ghr<tm2Mwat>/Ghr<tm2Mwat> PMID:15601831; Ghr<tm1Jjk>/Ghr<tm1Jjk> PMID:15601831
- Mmp2: Mmp2<em1(IMPC)Mbp>/Mmp2<em1(IMPC)Mbp>
- Tnfaip8l1: Tnfaip8l1<em1(IMPC)Mbp>/Tnfaip8l1<em1(IMPC)Mbp>
- Mocos: Mocos<em2(IMPC)Ics>/Mocos<em2(IMPC)Ics> PMID:35372998
- Rfk: Rfk<em1(IMPC)Mbp>/Rfk<+>
- Garem1: Garem1<em1(IMPC)Mbp>/Garem1<em1(IMPC)Mbp>
- C1qtnf12: C1qtnf12<em1(IMPC)Mbp>/C1qtnf12<em1(IMPC)Mbp>
- Eppin: Eppin<em1(IMPC)Mbp>/Eppin<em1(IMPC)Mbp>
- Nexmif: Nexmif<em1(IMPC)Tcp>/Nexmif<+>
- Dhx8: Dhx8<em1(IMPC)Mbp>/Dhx8<+>
- Lrrk2: Lrrk2<tm2.1Shn>/Lrrk2<tm2.1Shn> PMID:20457918; Lrrk2<tm3.1Shn>/Lrrk2<tm3.1Shn> PMID:20457918
- Kl: Kl<tm1.2Tel>/Kl<tm1.2Tel> PMID:22878961
- Arid1b: Arid1b<em1Hzhu>/Arid1b<+> PMID:28695822
- Flacc1: Flacc1<em1(IMPC)Mbp>/Flacc1<em1(IMPC)Mbp>
- Mgst2: Mgst2<em1(IMPC)Mbp>/Mgst2<em1(IMPC)Mbp>
- Ptgis: Ptgis<em1(IMPC)Mbp>/Ptgis<em1(IMPC)Mbp>
- Slc9b1 (solute carrier family 9, subfamily B (NHA1, cation proton antiporter 1), member 1): Slc9b1<em1(IMPC)Mbp>/Slc9b1<em1(IMPC)Mbp>
- Stat4: Stat4<em1(IMPC)Mbp>/Stat4<em1(IMPC)Mbp>
- Irf3 (interferon regulatory factor 3): Irf3<em1(IMPC)Mbp>/Irf3<em1(IMPC)Mbp>
- Trp53inp2: Trp53inp2<em1(IMPC)Mbp>/Trp53inp2<em1(IMPC)Mbp>
- Wnt11: Wnt11<tm1Amc>/Wnt11<tm1Amc> PMID:12783789
- Pllp (plasma membrane proteolipid): Pllp<tm1(KOMP)Vlcg>/Pllp<tm1(KOMP)Vlcg>
- Cep55: Cep55<em1(IMPC)Tcp>/Cep55<+>
- Pdgfb: Pdgfb<tm1Cbet>/Pdgfb<tm1Cbet> PMID:7958863
- Ren1: Ren1<tm3Gom>/Ren1<tm3Gom> PMID:14563659; Ren1<tm1Tkh>/Ren1<tm1Tkh> PMID:15563565
- us: us/us PMID:7906966
- Lmod3: Lmod3<em1(IMPC)Mbp>/Lmod3<+>
- Duox2: Duox2<em1(IMPC)Mbp>/Duox2<em1(IMPC)Mbp>
- Pi16 (peptidase inhibitor 16): Pi16<em1(IMPC)Mbp>/Pi16<em1(IMPC)Mbp>
- Nav1: Nav1<em1(IMPC)Mbp>/Nav1<em1(IMPC)Mbp>
- Cdk13: Cdk13<tm1a(EUCOMM)Hmgu>/Cdk13<tm1a(EUCOMM)Hmgu> PMID:31440507; Cdk13<tm1d(EUCOMM)Hmgu>/Cdk13<tm1d(EUCOMM)Hmgu> PMID:31440507
- Ptpn14: Ptpn14<tm1.1(KOMP)Vlcg>/Ptpn14<tm1.1(KOMP)Vlcg>
- Cysltr2: Cysltr2<em1(IMPC)Mbp>/Cysltr2<em1(IMPC)Mbp>
- Foxd2: Foxd2<tm1Blh>/Foxd2<tm1Blh> PMID:10648626
- Stim1: Stim1<em1(IMPC)Mbp>/Stim1<+>
- Ing4: Ing4<em1(IMPC)Tcp>/Ing4<em1(IMPC)Tcp>
- Mycn: Mycn<tm1Jrt>/Mycn<tm1Par> PMID:8287798
- Lamp1: Lamp1<em1(IMPC)Mbp>/Lamp1<em1(IMPC)Mbp>
- Dhcr7: Dhcr7<em1(IMPC)Mbp>/Dhcr7<+>
- Fstl1: Fstl1<tm1.1Nju>/Fstl1<tm1.1Nju> PMID:22485132
- Atl3: Atl3<em1(IMPC)Tcp>/Atl3<em1(IMPC)Tcp>
- Emx2: Emx2<Pdo>/Emx2<Pdo> PMID:15044845; Emx2<Pdo>/Emx2<tm1Pgr> PMID:15044845
- Itga3: Itga3<tm1Jak>/Itga3<tm1Jak> PMID:8951069
- Il9: Il9<em1(IMPC)Mbp>/Il9<em1(IMPC)Mbp>
- Sgpl1: Sgpl1<Gt(ROSA)78Sor>/Sgpl1<Gt(ROSA)78Sor> PMID:17143286
- Pkdcc: Pkdcc<em1(IMPC)Mbp>/Pkdcc<+>
- Slc3a1: Slc3a1<tm1.1(KOMP)Vlcg>/Slc3a1<tm1.1(KOMP)Vlcg>
- B3galt2: B3galt2<tm1.1(KOMP)Vlcg>/B3galt2<+>
- Tnfsf8: Tnfsf8<em1(IMPC)Mbp>/Tnfsf8<em1(IMPC)Mbp>
- Crmp1: Crmp1<em1(IMPC)Mbp>/Crmp1<em1(IMPC)Mbp>
- Fer: Fer<em1(IMPC)Tcp>/Fer<+>
- Helq: Helq<em1(IMPC)Mbp>/Helq<em1(IMPC)Mbp>
- Kdm1a: Kdm1a<tm1(NCOM)Mfgc>/Kdm1a<+>
- Cnr2: Cnr2<em1(IMPC)Mbp>/Cnr2<em1(IMPC)Mbp>
- Syce2: Syce2<em1(IMPC)Tcp>/Syce2<em1(IMPC)Tcp>
- Fat4: Fat4<tm1.1Hmc>/Fat4<tm1.1Hmc> PMID:18604206; Fat4<tm1.1Hmc>/Fat4<tm1.1Hmc> PMID:21303848
- Drgx (dorsal root ganglia homeobox): Drgx<em1(IMPC)Mbp>/Drgx<+>
- Psph (phosphoserine phosphatase): Psph<tm1a(EUCOMM)Hmgu>/Psph<tm1a(EUCOMM)Hmgu>
- Cfd: Cfd<em1(IMPC)Mbp>/Cfd<em1(IMPC)Mbp>
- Pdcd6ip: Pdcd6ip<em1(IMPC)Mbp>/Pdcd6ip<em1(IMPC)Mbp>
- Ccno: Ccno<em1(IMPC)Mbp>/Ccno<+>
- Chmp2b: Chmp2b<em1(IMPC)Mbp>/Chmp2b<+>
- Slc29a3: Slc29a3<em1(IMPC)Mbp>/Slc29a3<em1(IMPC)Mbp>
- Mei4: Mei4<em1(IMPC)Mbp>/Mei4<em1(IMPC)Mbp>
- Fgf7: Fgf7<tm1Efu>/Fgf7<tm1Efu> PMID:9876183
- Ppil1: Ppil1<em1(IMPC)Mbp>/Ppil1<+>
- Bst2: Bst2<em1(IMPC)Mbp>/Bst2<em1(IMPC)Mbp>
- Cthrc1: Cthrc1<em1(IMPC)Mbp>/Cthrc1<em1(IMPC)Mbp>
- Cxadr: Cxadr<em1(IMPC)Mbp>/Cxadr<+>
- Mmp14: Mmp14<tm1Ski>/Mmp14<tm1Ski> PMID:20727881
- Fras1: Fras1<bl>/Fras1<bl> PMID:12766769; Fras1<bfb>/Fras1<bfb> PMID:24143185
- Ret: Ret<tm1Cos>/Ret<tm1Cos> PMID:7595168; Ret<tm2(RET)Vpa>/Ret<tm2(RET)Vpa> PMID:16227613; Ret<tm5(RET)Vpa>/Ret<tm5(RET)Vpa> PMID:16227613
- Kat8: Kat8<em1(IMPC)Mbp>/Kat8<+>
- Neurl4 (neuralized E3 ubiquitin protein ligase 4): Neurl4<em1(IMPC)Mbp>/Neurl4<em1(IMPC)Mbp>
- Gnptg: Gnptg<em1(IMPC)Mbp>/Gnptg<em1(IMPC)Mbp>
- Slc9a1: Slc9a1<em1(IMPC)Mbp>/Slc9a1<+>
- Gdnf: Gdnf<tm1Bbd>/Gdnf<+> PMID:24656820; Gdnf<tm1Lmgd>/Gdnf<+> PMID:8657307; Gdnf<tm1Lmgd>/Gdnf<+> PMID:11422733
- Mid1: Mid1<em1(IMPC)Mbp>/Mid1<+>
- Wipi1: Wipi1<em1(IMPC)Mbp>/Wipi1<em1(IMPC)Mbp>
- Cirsr (corepressor of RBPJ and splicing regulator): Cir1<tm3a(KOMP)Wtsi>/Cir1<tm3a(KOMP)Wtsi>
- Ptk7: Ptk7<Gt(Betageo)1Matl>/Ptk7<Gt(Betageo)1Matl> PMID:15229603
- Bmp7: Bmp7<Tg(BCL2)114Cro>/Bmp7<Tg(BCL2)114Cro> PMID:9013703; Bmp7<tm1Kry>/Bmp7<tm1Kry> PMID:7590255
- Fsd2: Fsd2<em1(IMPC)Mbp>/Fsd2<em1(IMPC)Mbp>
- Lama5: Lama5<tm1Jhm>/Lama5<tm1Jhm> PMID:10625553
- Bmper: Bmper<tm1Ysas>/Bmper<tm1Ysas> PMID:17035289; Bmper<tm2Ysas>/Bmper<tm2Ysas> PMID:17035289
- Hhipl1: Hhipl1<tm1b(KOMP)Wtsi>/Hhipl1<tm1b(KOMP)Wtsi>
- Nkapd1: Nkapd1<em1(IMPC)Mbp>/Nkapd1<+>
- Upf3b: Upf3b<em1(IMPC)Tcp>/Y
- Ppm1n: Ppm1n<em1(IMPC)Mbp>/Ppm1n<em1(IMPC)Mbp>
- Gpc2: Gpc2<tm1.1(KOMP)Vlcg>/Gpc2<tm1.1(KOMP)Vlcg>
- Chrna2: Chrna2<em1(IMPC)Mbp>/Chrna2<em1(IMPC)Mbp>
- Mmachc (methylmalonic aciduria cblC type, with homocystinuria): Mmachc<tm1.1(NCOM)Mfgc>/Mmachc<+>
- Haao: Haao<em1Dunw>/Haao<em1Dunw> PMID:28792876
- Spz1: Spz1<em1(IMPC)Mbp>/Spz1<em1(IMPC)Mbp>
- Il36rn: Il36rn<em1(IMPC)Mbp>/Il36rn<em1(IMPC)Mbp>
- Trh: Trh<em1(IMPC)Tcp>/Trh<em1(IMPC)Tcp>
- Casp8: Casp8<em1(IMPC)Ccpcz>/Casp8<+>
- Arid5b (AT-rich interaction domain 5B): Arid5b<Gt(ROSA)75Sor>/Arid5b<Gt(ROSA)75Sor> PMID:17143286
- Anxa1: Anxa1<em1(IMPC)Ccpcz>/Anxa1<em1(IMPC)Ccpcz>
- Vstm2a: Vstm2a<em1(IMPC)Mbp>/Vstm2a<em1(IMPC)Mbp>
- Spred3: Spred3<em1(IMPC)Tcp>/Spred3<+>
- Crlf2: Crlf2<em1(IMPC)Mbp>/Crlf2<em1(IMPC)Mbp>
- Six2: Six2<tm1Gco>/Six2<tm1Gco> PMID:17036046
- Adamts1: Adamts1<em1(IMPC)Mbp>/Adamts1<+>
- Map3k9: Map3k9<em1(IMPC)Mbp>/Map3k9<+>
- Rbm10: Rbm10<em1(IMPC)Mbp>/Rbm10<+>
- Trim61: Trim61<em1(IMPC)Mbp>/Trim61<em1(IMPC)Mbp>
- Timp4: Timp4<em1(IMPC)Mbp>/Timp4<em1(IMPC)Mbp>
- Atmin: Atmin<gpg6>/Atmin<gpg6> PMID:24852369
- Myom3: Myom3<em1(IMPC)Mbp>/Myom3<em1(IMPC)Mbp>
- Uox: Uox<tm1Bay>/Uox<tm1Bay> PMID:8290593
- Aprt: Aprt<tm1Dwm>/Aprt<tm1Dwm> PMID:8864750
- Pou3f3: Pou3f3<urehr2>/Pou3f3<urehr2> PMID:17264314
- Rnase11: Rnase11<em1(IMPC)Mbp>/Rnase11<em1(IMPC)Mbp>
- Fgl2 (fibrinogen-like protein 2): Fgl2<tm1Pam>/Fgl2<tm1Pam> PMID:18097026

Further genes annotated to more specific terms (111):
- 3425401B19Rik (RIKEN cDNA 3425401B19 gene)
- 4933425B07Rik (RIKEN cDNA 4933425B07 gene)
- Ace (angiotensin I converting enzyme)
- Acvr2b (activin receptor IIB)
- Aga (aspartylglucosaminidase)
- Agt (angiotensinogen)
- Agtr2 (angiotensin II receptor, type 2)
- Aldh1a2 (aldehyde dehydrogenase family 1, subfamily A2)
- Aqp2 (aquaporin 2)
- Arb2a (ARB2 cotranscriptional regulator A)
- Arhgap1 (Rho GTPase activating protein 1)
- Arhgap35 (Rho GTPase activating protein 35)
- Atp6ap2 (ATPase, H+ transporting, lysosomal accessory protein 2)
- Atp7a (ATPase, copper transporting, alpha polypeptide)
- b2b1249Clo
- b2b1430Clo
- b2b2140Clo
- b2b2362Clo
- b2b2736.2Clo
- b2b2736Clo
- Bag6 (BCL2-associated athanogene 6)
- Bmal1 (basic helix-loop-helix ARNT like 1)
- C1galt1 (core 1 synthase, glycoprotein-N-acetylgalactosamine 3-beta-galactosyltransferase, 1)
- Cd151 (CD151 antigen)
- Cd1d1 (CD1d1 antigen)
- Cd2ap (CD2-associated protein)
- Cdk10 (cyclin dependent kinase 10)
- Chst14 (carbohydrate sulfotransferase 14)
- Cobll1 (Cobl-like 1)
- Col4a5 (collagen, type IV, alpha 5)
- Cxcl14 (C-X-C motif chemokine ligand 14)
- Cxcr2 (C-X-C motif chemokine receptor 2)
- Cyp27a1 (cytochrome P450, family 27, subfamily a, polypeptide 1)
- Dcn (decorin)
- Dedd (death effector domain-containing)
- Dkc1 (dyskeratosis congenita 1, dyskerin)
- Dlg1 (discs large MAGUK scaffold protein 1)
- Dnah5 (dynein, axonemal, heavy chain 5)
- Efemp1 (epidermal growth factor-containing fibulin-like extracellular matrix protein 1)
- Eif3m (eukaryotic translation initiation factor 3, subunit M)
- Etv4 (ets variant 4)
- Eya1 (EYA transcriptional coactivator and phosphatase 1)
- Fan1 (FANCD2/FANCI-associated nuclease 1)
- G0s2 (G0/G1 switch gene 2)
- G6pc1 (glucose-6-phosphatase catalytic subunit 1)
- Gata2 (GATA binding protein 2)
- Glis2 (GLIS family zinc finger 2)
- Golm1 (golgi membrane protein 1)
- Gpc3 (glypican 3)
- Grem1 (gremlin 1, DAN family BMP antagonist)
- Grhpr (glyoxylate reductase/hydroxypyruvate reductase)
- Gt(ROSA)26Sor (gene trap ROSA 26, Philippe Soriano)
- Hoxa13 (homeobox A13)
- Hsd17b2 (hydroxysteroid (17-beta) dehydrogenase 2)
- Hsd17b3 (hydroxysteroid (17-beta) dehydrogenase 3)
- Hspa4l (heat shock protein 4 like)
- Hspa5 (heat shock protein family A (Hsp70) member 5)
- Igf2 (insulin-like growth factor 2)
- Igf2bp1 (insulin-like growth factor 2 mRNA binding protein 1)
- Igfbp2 (insulin-like growth factor binding protein 2)
- Ilk (integrin linked kinase)
- kavh
- Kcnq1ot1 (KCNQ1 overlapping transcript 1)
- Kiss1 (KiSS-1 metastasis-suppressor)
- Krd (kidney and retinal defects)
- Lgmn (legumain)
- Lgr4 (leucine-rich repeat-containing G protein-coupled receptor 4)
- Lin7c (lin-7 homolog C, crumbs cell polarity complex component)
- Magi2 (membrane associated guanylate kinase, WW and PDZ domain containing 2)
- Maz (MYC-associated zinc finger protein (purine-binding transcription factor))
- Mdm2 (MDM2 proto-oncogene)
- Megf8 (multiple EGF-like-domains 8)
- Mitf (melanogenesis associated transcription factor)
- Mllt3 (myeloid/lymphoid or mixed-lineage leukemia; translocated to, 3)
- Mstn (myostatin)
- Mxi1 (MAX interactor 1, dimerization protein)
- Nfat5 (nuclear factor of activated T cells 5)
- Nhlh2 (nescient helix loop helix 2)
- Nono (non-POU-domain-containing, octamer binding protein)
- Os (oligosyndactylism)
- Ovol1 (ovo like zinc finger 1)
- Pds5a (PDS5 cohesin associated factor A)
- Pdss2 (prenyl (solanesyl) diphosphate synthase, subunit 2)
- Pja2 (praja ring finger ubiquitin ligase 2)
- Por (cytochrome p450 oxidoreductase)
- Prep (prolyl endopeptidase)
- Rdh10 (retinol dehydrogenase 10 (all-trans))
- Rhobtb3 (Rho-related BTB domain containing 3)
- Rrm2b (ribonucleotide reductase M2 B (TP53 inducible))
- Sall4 (spalt like transcription factor 4)
- Sik3 (SIK family kinase 3)
- Slc14a2 (solute carrier family 14 (urea transporter), member 2)
- Slc2a9 (solute carrier family 2 (facilitated glucose transporter), member 9)
- Slc4a1 (solute carrier family 4 (anion exchanger), member 1)
- Slc4a4 (solute carrier family 4 (anion exchanger), member 4)
- Slc7a7 (solute carrier family 7 (cationic amino acid transporter, y+ system), member 7)
- Slit3 (slit guidance ligand 3)
- Smad3 (SMAD family member 3)
- Son (Son DNA binding protein)
- Tfcp2l1 (transcription factor CP2-like 1)
- Tkt (transketolase)
- Tmem132a (transmembrane protein 132A)
- Tmem218 (transmembrane protein 218)
- Trp53 (transformation related protein 53)
- Tsc22d1 (TSC22 domain family, member 1)
- Umod (uromodulin)
- Upk1a (uroplakin 1A)
- urehr1
- Vamp8 (vesicle-associated membrane protein 8)
- Wwtr1 (WW domain containing transcription regulator 1)
- Zfp521 (zinc finger protein 521)

Identifier: MP:0002989
Synonyms: decreased kidney size; reduced kidney size
Parent terms: is a abnormal kidney size
Child terms with annotated genes: renal hypoplasia (53); decreased kidney weight (64); kidney atrophy (55)
